Organism: Macaca mulatta
Source: Gene Ontology annotations
Aspect: biological process
Evidence codes: IEA electronic annotation

Genes annotated directly: involved in, IEA (7):
FOXF2, FZD5, HIPK1, HIPK2, KDM2B, TBX2, TH

Further genes annotated to more specific terms (5):
PROX1, SIX3, STRA6, SOX11, PHACTR4

GO term: embryonic camera-type eye morphogenesis
The process in which the anatomical structures of the eye are generated and organized during embryonic development.
Identifier: GO:0048596
Parent terms: is a embryonic eye morphogenesis; part of embryonic camera-type eye development; part of camera-type eye morphogenesis
Child terms with annotated genes: optic vesicle morphogenesis (1); embryonic camera-type eye formation (4)
